Disease: hypermethioninemia
Species: Saccharomyces cerevisiae S288C
Database: Alliance of Genome Resources disease annotations
Description: An amino acid metabolic disorder that involves an excess of the amino acid methionine, in the blood. This condition can occur when methionine is not broken down properly in the body.
Identifier: DOID:0050544
Synonyms: deficiency of methionine adenosyltransferase; Hepatic Methionine Adenosyltransferase Deficiency; Hypermethioninemia, Isolated Persistent; MAT1A-RELATED CONDITION; MAT DEFICIENCY; MAT I/III DEFICIENCY
Parent terms: is a amino acid metabolic disorder
Child terms with annotated genes: hypermethioninemia due to adenosine kinase deficiency (1); hypermethioninemia with deficiency of S-adenosylhomocysteine hydrolase (1)
Evidence codes: IEA electronic annotation

Associated genes (2):
- SAM2 (methionine adenosyltransferase SAM2): implicated via orthology, IEA based on MAT1A (Hsa)
- SAM1 (methionine adenosyltransferase SAM1): implicated via orthology, IEA based on MAT1A (Hsa)

Further genes annotated to more specific terms (2):
- SAH1 (adenosylhomocysteinase)
- ADO1 (adenosine kinase)
